Organism: Escherichia coli K-12
Source: Gene Ontology annotations
Aspect: molecular function
Evidence codes: IDA direct assay; IMP mutant phenotype

Genes annotated directly (2):
- bcr (multidrug efflux pump Bcr): enables, IMP PMID:16820466
- cyuP (L-cysteine importer): enables, IDA PMID:35377168

Further genes annotated to more specific terms (2):
cydC, cydD

GO term: L-cysteine transmembrane transporter activity
Enables the transfer of L-cysteine from one side of a membrane to the other.
Identifier: GO:0033229
Parent terms: is a sulfur amino acid transmembrane transporter activity; is a neutral L-amino acid transmembrane transporter activity; is a L-amino acid transmembrane transporter activity
Child terms with annotated genes: ABC-type L-cysteine transporter activity (2)
